TUBEROUS SCLEROSIS 1 (disorder)
Homo sapiens, Enrichr library DisGeNET

Set type: genes associated with a disease
Resource: https://www.disgenet.org

Genes (12):
- PRKAB1 (protein kinase AMP-activated non-catalytic subunit beta 1)
- TP53 (tumor protein p53)
- SORD (sorbitol dehydrogenase)
- MTOR (mechanistic target of rapamycin kinase)
- VEGFA (vascular endothelial growth factor A)
- PRKAA2 (protein kinase AMP-activated catalytic subunit alpha 2)
- STK11 (serine/threonine kinase 11)
- TKT (transketolase)
- FLT1 (fms related receptor tyrosine kinase 1)
- PRKAA1 (protein kinase AMP-activated catalytic subunit alpha 1)
- TSC2 (TSC complex subunit 2)
- TSC1 (TSC complex subunit 1)
